Organism: Homo sapiens
Source: miEAA, GO Annotations indirect mature

microRNAs (35):
- hsa-miR-100-5p
- hsa-miR-1184
- hsa-miR-1200
- hsa-miR-1226-3p
- hsa-miR-1304-3p
- hsa-miR-132-3p
- hsa-miR-135a-5p
- hsa-miR-135b-5p
- hsa-miR-203a-3p
- hsa-miR-222-3p
- hsa-miR-26a-5p
- hsa-miR-3151-3p
- hsa-miR-3192-3p
- hsa-miR-324-3p
- hsa-miR-328-3p
- hsa-miR-376a-3p
- hsa-miR-3915
- hsa-miR-3928-3p
- hsa-miR-4267
- hsa-miR-4324
- hsa-miR-4418
- hsa-miR-4762-3p
- hsa-miR-4766-5p
- hsa-miR-508-3p
- hsa-miR-509-3-5p
- hsa-miR-509-5p
- hsa-miR-544b
- hsa-miR-615-3p
- hsa-miR-671-3p
- hsa-miR-6890-3p
- hsa-miR-7156-3p
- hsa-miR-744-5p
- hsa-miR-769-3p
- hsa-miR-7977
- hsa-miR-8086

microRNA set: 1-phosphatidylinositol-3-phosphate 5-kinase activity (GO:0000285)
